F-actin monooxygenase activity
Xenopus tropicalis, Gene Ontology annotations

Catalysis of the reaction: L-methionyl-[F-actin] + NADPH + O2 + H+ = L-methionyl-(R)-S-oxide-[F-actin] + NADP+ + H2O.

Identifier: GO:0120501
Parent terms: is a oxidoreductase activity, acting on paired donors, with incorporation or reduction of molecular oxygen, NAD(P)H as one donor, and incorporation of one atom of oxygen
Aspect: molecular function
Evidence codes: IEA electronic annotation

Genes annotated directly (2):
- mical3 (microtubule associated monooxygenase, calponin and LIM domain containing 3): enables, IEA
- mical2 (microtubule associated monooxygenase, calponin and LIM domain containing 2): enables, IEA
